# NONMMUG011022

Organism: Mus musculus
Source: miEAA, NPInter precursor

microRNAs (5):
mmu-mir-125a, mmu-mir-132, mmu-mir-145a, mmu-mir-212, mmu-mir-29a
